GO term: positive regulation of mitotic cell cycle phase transition
Species: Schizosaccharomyces pombe
Database: Gene Ontology annotations
Description: Any process that activates or increases the frequency, rate or extent of mitotic cell cycle phase transition.
Identifier: GO:1901992
Synonyms: up regulation of mitotic cell cycle phase transition; up-regulation of mitotic cell cycle phase transition; upregulation of mitotic cell cycle phase transition
Parent terms: is a positive regulation of mitotic cell cycle; is a positive regulation of cell cycle phase transition; is a regulation of mitotic cell cycle phase transition
Regulates: positively regulates mitotic cell cycle phase transition
Child terms with annotated genes: positive regulation of G2/M transition of mitotic cell cycle (21); positive regulation of exit from mitosis (4); positive regulation of mitotic metaphase/anaphase transition (19); positive regulation of G1/S transition of mitotic cell cycle (12)
Aspect: biological process
Evidence codes: IEA electronic annotation

Genes annotated directly: involved in, IEA (4):
- cek1 (serine/threonine protein kinase Cek1)
- tor2 (TORC1 serine/threonine protein kinase Tor2)
- tor1 (TORC2 serine/threonine protein kinase Tor1)
- ppk18 (serine/threonine protein kinase Ppk18)

Further genes annotated to more specific terms (45):
- fin1 (NIMA-like serine/threonine protein kinase Fin1)
- apc5 (anaphase-promoting complex platform subcomplex scaffold TPR subunit Apc5)
- par1 (serine/threonine protein phosphatase PP2A regulatory subunit B-56 Par1)
- csk1 (cyclin-dependent kinase-activating kinase Csk1)
- rum1 (CDK inhibitor Rum1)
- cut23 (anaphase-promoting complex TPR lobe subcomplex subunit Apc8)
- ubc4 (ubiquitin-conjugating enzyme Ubc4)
- klp5 (kinesin-8 family plus-end directed microtubule motor Klp5)
- ark1 (aurora kinase)
- cut9 (anaphase-promoting complex TPR lobe subcomplex subunit Cut9/Apc6)
- puc1 (G1 cyclin Puc1)
- plo1 (Polo kinase Plo1)
- sds22 (serine/threonine protein phosphatase PP1 regulatory subunit Sds22)
- ubc11 (ubiquitin-conjugating enzyme E2-C Ubc11)
- pat1 (serine/threonine protein kinase Ran1/Pat1)
- arf6 (ADP-ribosylation factor-like protein Arf6)
- cig1 (G1/S-specific B-type cyclin Cig1)
- clp1 (Cdc14 family protein phosphatase Clp1)
- sid2 (serine/threonine protein kinase (NDR family) Sid2)
- pyp3 (protein tyrosine phosphatase Pyp3)
- pas1 (cyclin Pas1)
- cdc2 (cyclin-dependent protein kinase Cdk1/Cdc2)
- cig2 (G1/S-specific B-type cyclin Cig2)
- zds1 (zds family phosphatase type A regulator Zds1)
- syt22 (guanyl-nucleotide exchange factor)
- spc7 (outer kinetochore KNL network protein, KNL-1 family member, blinkin, Spc7)
- cdr1 (serine/threonine protein kinase (NIM1 family) Cdr1/Nim1)
- apc11 (anaphase-promoting complex ubiquitin -protein ligase E3 subunit Apc11)
- cdr2 (serine/threonine protein kinase Cdr2)
- sds23 (protein sds23)
- sin1 (MAP kinase-interacting protein Sin1)
- klp6 (kinesin-8 family plus-end directed microtubule motor Klp6)
- sty1 (mitogen-activated protein kinase Sty1)
- cdc25 (protein tyrosine phosphatase Cdc25)
- pef1 (cyclin-dependent protein kinase Pho85/PhoA-like Pef1)
- dis2 (type 1 serine/threonine-protein phosphatase catalytic subunit Dis2)
- bub3 (mitotic spindle checkpoint WD repeat protein Bub3)
- hcn1 (anaphase-promoting complex TPR lobe accessory factor subunit Hcn1/Apc12)
- cdc10 (DNA-binding transcription factor, MBF transcription factor complex subunit Cdc10)
- wis1 (mitogen-activated protein kinase kinase Wis1)
- dnt1 (nucleolar protein Dnt1)
- ssp1 (calcium/calmodulin-dependent (CaMKK) protein kinase Ssp1)
- igo1 (serine/threonine protein phosphatase inhibitor Igo1)
- par2 (serine/threonine protein phosphatase PP2A regulatory subunit B-56 Par2)
- cdc13 (G2/M B-type cyclin Cdc13)
